Organism: Homo sapiens
Source: Probes & Drugs

Targets (4):
- FTL (ferritin light chain): biochemical pActivity 4.5
- MAPT (microtubule associated protein tau): biochemical pActivity 4.9
- TP53 (tumor protein p53): biochemical pActivity 4.85
- TGR: biochemical pActivity 5.7

Compound: PD228709
